Organism: Homo sapiens
Source: Harmonizome dataset CTD Gene-Chemical Interactions
Set type: chemical
Association: gene-chemical associations by manual literature curation
Measurement: association by literature curation

Genes (29):
ABCB1 ABCB11 ACO2 AHR AVP AVPR1A CAMK2A CAMK4 CCND1 CDK2 CRAT CYP1A1 CYP1A2 CYP2A6 CYP2C19 CYP2C8 CYP2C9 CYP2D6 CYP3A4 HNMT IL4 IL5 LIF MAPK1 MAPK3
NR1I2 REN SCT SLC22A2

Gene set: Nicardipine
Link: http://ctdbase.org/detail.go?type=chem&acc=D009529
